Synaptic term: extrinsic component of presynaptic endocytic zone membrane
Species: Homo sapiens
Database: SynGO expert annotations, shown on human orthologs
Identifier: GO:0098894
Parent terms: under presynaptic endocytic zone membrane

Genes annotated directly (11):
- CTBP1 (C-terminal binding protein 1): (Cultured neurons, Antibody, Super resolution) PMID 32075774
- EPS15 (epidermal growth factor receptor pathway substrate 15): (Intact tissue, Antibody, Electron Microscopy, Confocal) PMID 17620409
- DNAJC6 (DnaJ heat shock protein family (Hsp40) member C6): (Cell-free system, none of the above, Mass-spectrometry) PMID 29652249
- AP2B1 (adaptor related protein complex 2 subunit beta 1): (Intact tissue, Antibody, Electron Microscopy) PMID 8682861
- EPN1 (epsin 1): (Intact tissue, Antibody, Electron Microscopy, Confocal) PMID 18430801
- SNAP91 (synaptosome associated protein 91): (Intact tissue, Antibody, Electron Microscopy) PMID 15558718
- AP2S1 (adaptor related protein complex 2 subunit sigma 1): (Intact tissue, Antibody, Electron Microscopy) PMID 8682861
- AMPH (amphiphysin): (Intact tissue, Antibody, Electron Microscopy) PMID 11879655
- AP2M1 (adaptor related protein complex 2 subunit mu 1): (Intact tissue, Antibody, Electron Microscopy) PMID 8682861
- EPS15L1 (epidermal growth factor receptor pathway substrate 15 like 1): (Intact tissue, Antibody, Electron Microscopy, Confocal) PMID 17620409
- PICALM (phosphatidylinositol binding clathrin assembly protein): (Intact tissue, Antibody, Electron Microscopy) PMID 15558718
